Organism: Homo sapiens
Source: SMPDB, Enrichment Map gene sets

Genes (22):
- ALDOA (aldolase, fructose-bisphosphate A)
- BPGM (bisphosphoglycerate mutase)
- ENO1 (enolase 1)
- FBP1 (fructose-bisphosphatase 1)
- G6PC1 (glucose-6-phosphatase catalytic subunit 1)
- GALM (galactose mutarotase)
- GAPDH (glyceraldehyde-3-phosphate dehydrogenase)
- GPI (glucose-6-phosphate isomerase)
- HK2 (hexokinase 2)
- LDHA (lactate dehydrogenase A)
- MDH2 (malate dehydrogenase 2)
- MPC1 (mitochondrial pyruvate carrier 1)
- PANK1 (pantothenate kinase 1)
- PC (pyruvate carboxylase)
- PCK1 (phosphoenolpyruvate carboxykinase 1)
- PGAM1 (phosphoglycerate mutase 1)
- PGAM2 (phosphoglycerate mutase 2)
- PGM1 (phosphoglucomutase 1)
- SLC25A11 (solute carrier family 25 member 11)
- SLC2A2 (solute carrier family 2 member 2)
- SLC37A4 (solute carrier family 37 member 4)
- TPI1 (triosephosphate isomerase 1)

Pathway: Glycogenosis, Type IC
Identifier: SMP0000574
